Organism: Caenorhabditis elegans
Source: WormEnrichr library GO Biological Process GeneRIF
Set type: genes linked to the term through PubMed papers that mention both

Genes (14):
- catp-6 (Cation-transporting ATPase 13A3;Cation-transporting P-type ATPase N-terminal domain-containing protein;putative cation-transporting ATPase catp-6)
- sma-10 (Leucine-rich repeats and immunoglobulin-like domains protein sma-10)
- ced-4 (Cell death protein 4)
- mig-5 (Segment polarity protein dishevelled homolog mig-5)
- egl-1 (Programmed cell death activator egl-1)
- daf-16 (Forkhead box protein O)
- blmp-1 (B lymphocyte-induced maturation protein 1 homolog)
- ced-3 (Cell death protein 3 subunit p17)
- rsks-1 (Ribosomal protein S6 kinase beta)
- dsh-2 (DiSHevelled related)
- sma-6 (Serine/threonine-protein kinase receptor sma-6)
- ced-9 (Apoptosis regulator ced-9)
- dre-1 (F-box domain-containing protein;F-box protein dre-1)
- ilys-3 (Invertebrate-type lysozyme 3)

Gene list: positive regulation of growth (GO:0045927)
